Gene set: heterocyclic compound binding (part 2 of 2)
Species: Homo sapiens
Database: Harmonizome dataset GO Molecular Function Annotations 2015
Description: Interacting selectively and non-covalently with heterocyclic compound. (Gene Ontology, GO_1901363)
Link: http://amigo.geneontology.org/amigo/term/GO:1901363
Set type: molecular function

Genes, continued:
NOP14, NOP16, NOP2, NOP53, NOP56, NOP58, NOP9, NOS1, NOS2, NOS3, NOSIP, NOSTRIN, NOTCH1, NOTO, NOVA1, NOVA2, NOX1, NOX4, NOX5, NPAS1, NPAS2, NPAS3, NPAS4, NPM1, NPM2,
NPM3, NPR1, NPR2, NPTN, NQO1, NR0B1, NR0B2, NR1D1, NR1D2, NR1H2, NR1H3, NR1H4, NR1I2, NR1I3, NR2C1, NR2C2, NR2E1, NR2E3, NR2F1, NR2F2, NR2F6, NR3C1, NR3C2, NR4A1, NR4A2,
NR4A3, NR5A1, NR5A2, NR6A1, NRAS, NRBP1, NRBP2, NRF1, NRIP1, NRK, NRL, NSA2, NSD2, NSF, NSRP1, NSUN2, NSUN3, NSUN4, NSUN5, NSUN6, NT5C, NT5C1A, NT5C2, NT5C3A, NT5C3B,
NT5E, NT5M, NTHL1, NTPCR, NTRK1, NTRK2, NTRK3, NUAK1, NUAK2, NUBP1, NUBP2, NUBPL, NUCB1, NUCB2, NUCKS1, NUCLEOLIN, NUDT1, NUDT16, NUDT16L1, NUDT2, NUDT21, NUDT4, NUDT5, NUDT7, NUFIP1,
NUFIP2, NUGGC, NUP153, NUP42, NUPR1, NUSAP1, NVL, NWD1, NXF1, NXF3, NXF5, NYNRIN, OARD1, OAS1, OAS2, OAS3, OASL, OAT, OBSCN, OGDH, OGDHL, OGG1, OLA1, OLIG1, OLIG2,
OLIG3, ONECUT1, ONECUT2, ONECUT3, OOEP, OPA1, OPLAH, ORC1, ORC2, ORC3, ORC4, ORC5, ORC6, OSR1, OSR2, OTP, OTUD4, OTUD7A, OTUD7B, OTX1, OTX2, OVOL1, OVOL2, OVOL3, OXSR1,
P2RX1, P2RX2, P2RX3, P2RX4, P2RX5, P2RX6, P2RX7, P2RY1, P2RY4, P4HB, PA2G4, PABPC1, PABPC1L, PABPC3, PABPC4, PABPC5, PABPN1, PABPN1L, PAICS, PAIP1, PAIP2, PAIP2B, PAK1, PAK2, PAK3,
PAK4, PAK5, PAK6, PALB2, PALM3, PAN2, PAN3, PANK1, PANK2, PANK3, PANK4, PAPOLA, PAPOLB, PAPOLG, PAPSS1, PAPSS2, PARK7, PARN, PARP1, PARP12, PARP2, PARP4, PARPBP, PARS2, PASK,
PATL1, PATL2, PATZ1, PAX1, PAX2, PAX3, PAX4, PAX5, PAX6, PAX7, PAX8, PAX9, PAXBP1, PBK, PBRM1, PBX1, PBX2, PBX3, PBX4, PC, PCBP1, PCBP2, PCBP3, PCBP4, PCCA,
PCCB, PCDH20, PCDHGA9, PCF11, PCGF2, PCGF6, PCK1, PCK2, PCNA, PCSK9, PDAP1, PDCD11, PDCD2, PDCD4, PDCD5, PDE10A, PDE11A, PDE1A, PDE2A, PDE3A, PDE4A, PDE4B, PDE4D, PDE5A, PDE6C,
PDE6G, PDE6H, PDGFRA, PDGFRB, PDIA3, PDIA4, PDIK1L, PDK1, PDK2, PDK3, PDK4, PDPK1, PDS5B, PDX1, PDXK, PEAK1, PEBP1, PEF1, PEG10, PEG3, PELP1, PER1, PER2, PES1, PEX1,
PEX6, PFAS, PFKFB1, PFKFB2, PFKFB3, PFKFB4, PFKL, PFKM, PFKP, PFN1, PFN2, PGD, PGK1, PGK2, PGR, PGRMC1, PGRMC2, PGS1, PHAX, PHB1, PHC1, PHC2, PHC3, PHF20, PHF21A,
PHF5A, PHF6, PHGDH, PHKG1, PHKG2, PHOX2A, PHOX2B, PHTF1, PHTF2, PHYKPL, PI4K2A, PI4K2B, PI4KA, PI4KB, PIAS1, PIAS2, PIAS4, PIF1, PIK3C2A, PIK3C2B, PIK3C2G, PIK3C3, PIK3CA, PIK3CB, PIK3CD,
PIK3CG, PIK3R4, PIKFYVE, PIM1, PIM2, PIM3, PIN4, PINK1, PINX1, PIP4K2A, PIP4K2B, PIP4K2C, PIP5K1A, PIP5K1B, PIP5K1C, PIP5KL1, PITX1, PITX2, PITX3, PIWIL1, PIWIL2, PIWIL3, PIWIL4, PKDCC, PKLR,
PKM, PKMYT1, PKN1, PKN2, PKN3, PKNOX1, PKNOX2, PLAG1, PLAGL1, PLAGL2, PLEC, PLK1, PLK2, PLK3, PLK4, PLK5, PLPBP, PLSCR1, PML, PMS1, PMS2, PMVK, PNCK, PNISR, PNKP,
PNLDC1, PNMA3, PNN, PNO1, PNP, PNPLA8, PNPO, PNPT1, POGK, POGZ, POLA1, POLA2, POLB, POLD1, POLD2, POLDIP2, POLDIP3, POLE, POLE2, POLE3, POLE4, POLG, POLG2, POLH, POLI,
POLK, POLL, POLM, POLN, POLQ, POLR1A, POLR1B, POLR1C, POLR1D, POLR1E, POLR1G, POLR1H, POLR2A, POLR2B, POLR2C, POLR2D, POLR2E, POLR2F, POLR2G, POLR2H, POLR2I, POLR2J, POLR2K, POLR2L, POLR3A,
POLR3B, POLR3C, POLR3D, POLR3F, POLR3H, POLR3K, POLRMT, POMK, POP1, POP4, POP7, POPDC1, POPDC2, POR, POT1, POU1F1, POU2AF1, POU2F1, POU2F2, POU2F3, POU3F1, POU3F2, POU3F3, POU3F4, POU4F1,
POU4F2, POU4F3, POU5F1, POU5F1B, POU5F2, POU6F1, POU6F2, PPARA, PPARD, PPARG, PPARGC1A, PPARGC1B, PPHLN1, PPIA, PPIB, PPIE, PPIG, PPIL4, PPIP5K1, PPIP5K2, PPOX, PPP1CC, PPP1R10, PPP1R8, PPP5C,
PPRC1, PQBP1, PRAG1, PRDM1, PRDM10, PRDM12, PRDM13, PRDM14, PRDM15, PRDM16, PRDM2, PRDM4, PRDM5, PRDM6, PRDM7, PRDM8, PRDM9, PRDX1, PRDX5, PREB, PRIM2, PRKAA1, PRKAA2, PRKACA, PRKACB,
PRKACG, PRKAG1, PRKAG2, PRKAG3, PRKAR1A, PRKAR1B, PRKAR2A, PRKAR2B, PRKCA, PRKCB, PRKCD, PRKCE, PRKCG, PRKCH, PRKCI, PRKCQ, PRKCZ, PRKD1, PRKD2, PRKD3, PRKDC, PRKG1, PRKG2, PRKRA, PRKRIP1,
PRKX, PRM1, PRM2, PRMT1, PRMT5, PRODH, PROP1, PROX1, PROX2, PRP4K, PRPF3, PRPF31, PRPF38A, PRPF38B, PRPF4, PRPF40A, PRPF6, PRPF8, PRPS1, PRPS1L1, PRPS2, PRR12, PRR3, PRRC2A, PRRC2B,
PRRC2C, PRRX1, PRRX2, PRTFDC1, PSAT1, PSIP1, PSKH1, PSKH2, PSMA1, PSMA6, PSMC1, PSMC2, PSMC3, PSMC3IP, PSMC4, PSMC5, PSMC6, PSMD4, PSPC1, PSTK, PTBP1, PTBP2, PTBP3, PTCD1, PTCD2,
PTCD3, PTF1A, PTGES2, PTGIS, PTGS1, PTGS2, PTK2, PTK2B, PTK6, PTK7, PTPA, PTPN1, PTRH1, PUF60, PUM1, PUM2, PUM3, PURA, PURB, PURG, PUS1, PUS10, PUS3, PUS7, PUS7L,
PUSL1, PXDN, PXDNL, PXK, PYGB, PYGL, PYGM, PYM1, QARS, QDPR, QKI, QRSL1, R3HCC1, R3HCC1L, R3HDM1, R3HDM2, R3HDM4, RAB10, RAB11A, RAB11B, RAB12, RAB13, RAB14, RAB15, RAB17,
RAB18, RAB19, RAB1A, RAB1B, RAB20, RAB21, RAB22A, RAB23, RAB24, RAB25, RAB26, RAB27A, RAB27B, RAB28, RAB29, RAB2A, RAB2B, RAB30, RAB31, RAB32, RAB33A, RAB33B, RAB34, RAB35, RAB36,
RAB37, RAB38, RAB39A, RAB39B, RAB3A, RAB3B, RAB3C, RAB3D, RAB40A, RAB40AL, RAB40B, RAB40C, RAB41, RAB42, RAB43, RAB4A, RAB4B, RAB5A, RAB5B, RAB5C, RAB6A, RAB6B, RAB6C, RAB7A, RAB7B,
RAB8A, RAB8B, RAB9A, RAB9B, RABGAP1, RABGEF1, RABL2A, RABL2B, RABL3, RABL6, RAC1, RAC2, RAC3, RACK1, RAD1, RAD17, RAD18, RAD23A, RAD23B, RAD50, RAD51, RAD51AP1, RAD51B, RAD51C, RAD51D,
RAD52, RAD54B, RAD54L, RAD54L2, RADX, RAE1, RAF1, RAG1, RAG2, RAI1, RALA, RALB, RALY, RALYL, RAMAC, RAN, RANBP17, RANBP2, RAP1A, RAP1B, RAP2A, RAP2B, RAP2C, RAPGEF2, RAPGEF3,
RAPGEF4, RARA, RARB, RARG, RARS1, RARS2, RASD1, RASD2, RASEF, RASL10A, RASL10B, RASL11A, RASL11B, RASL12, RAVER1, RAVER2, RAX, RAX2, RB1, RBBP4, RBBP5, RBBP6, RBBP7, RBBP8, RBFOX1,
RBFOX2, RBFOX3, RBKS, RBL2, RBM10, RBM11, RBM12, RBM12B, RBM15, RBM15B, RBM17, RBM18, RBM19, RBM20, RBM22, RBM23, RBM24, RBM25, RBM26, RBM27, RBM28, RBM3, RBM33, RBM34, RBM38,
RBM39, RBM4, RBM41, RBM42, RBM43, RBM44, RBM45, RBM46, RBM47, RBM48, RBM4B, RBM5, RBM6, RBM7, RBM8A, RBMS1, RBMS2, RBMS3, RBMX, RBMX2, RBMXL1, RBMXL2, RBMXL3, RBMY1A1, RBMY1B,
RBMY1D, RBMY1E, RBPJ, RBPJL, RBPMS, RBPMS2, RC3H1, RC3H2, RCAN1, RCAN2, RCAN3, RCC1, RCC1L, RCC2, RCL1, RCOR1, RCOR2, RCOR3, RDM1, RDX, RECQL, RECQL4, RECQL5, REL, RELA,
RELB, REM1, REM2, RENBP, REPIN1, RERE, RERG, RERGL, REST, RET, REV1, REV3L, REXO1, REXO2, REXO4, RFC1, RFC2, RFC3, RFC4, RFC5, RFK, RFTN1, RFX1, RFX2, RFX3,
RFX4, RFX5, RFX6, RFX7, RFX8, RFXANK, RFXAP, RHEB, RHEBL1, RHOA, RHOB, RHOBTB1, RHOBTB2, RHOBTB3, RHOC, RHOD, RHOF, RHOG, RHOH, RHOJ, RHOQ, RHOT1, RHOT2, RHOU, RHOV,
RHOXF1, RHOXF2, RHOXF2B, RIDA, RIGI, RIMKLA, RIMKLB, RIMS1, RIOK1, RIOK2, RIOK3, RIPK1, RIPK2, RIPK3, RIT1, RIT2, RLF, RMI2, RNASE1, RNASE10, RNASE11, RNASE12, RNASE13, RNASE2, RNASE3,
RNASE4, RNASE6, RNASE7, RNASE8, RNASE9, RNASEH1, RNASEH2A, RNASEL, RNASET2, RND1, RND2, RND3, RNF10, RNF11, RNF112, RNF141, RNF20, RNF4, RNF40, RNF6, RNGTT, RNMT, RNPC3, RNPS1, RO60,
ROCK1, ROCK2, ROR1, ROR2, RORA, RORC, ROS1, RP2, RP9, RPA1, RPA2, RPA3, RPA4, RPAP1, RPF1, RPF2, RPGR, RPL10, RPL10A, RPL11, RPL12, RPL13, RPL13A, RPL14, RPL15,
RPL18, RPL18A, RPL19, RPL21, RPL22, RPL23, RPL23A, RPL24, RPL26, RPL27, RPL27A, RPL28, RPL29, RPL3, RPL30, RPL31, RPL32, RPL34, RPL35, RPL35A, RPL36, RPL36A, RPL37, RPL37A, RPL38,
RPL39, RPL3L, RPL4, RPL41, RPL5, RPL6, RPL7, RPL7A, RPL7L1, RPL8, RPL9, RPLP0, RPLP1, RPLP2, RPN1, RPP25, RPP25L, RPP30, RPS10, RPS11, RPS12, RPS13, RPS14, RPS15, RPS15A,
RPS16, RPS17, RPS18, RPS19, RPS19BP1, RPS2, RPS20, RPS21, RPS23, RPS24, RPS25, RPS27, RPS27A, RPS27L, RPS28, RPS3, RPS3A, RPS4X, RPS4Y1, RPS4Y2, RPS5, RPS6, RPS6KA1, RPS6KA2, RPS6KA3,
RPS6KA4, RPS6KA5, RPS6KA6, RPS6KB1, RPS6KB2, RPS6KC1, RPS6KL1, RPS7, RPS8, RPS9, RPSA, RPTOR, RPUSD1, RPUSD2, RPUSD3, RPUSD4, RRAD, RRAGA, RRAGB, RRAGC, RRAGD, RRAS, RRAS2, RRBP1, RREB1,
RRM1, RRP1, RRP12, RRP1B, RRP36, RRP7A, RRP8, RRP9, RRS1, RSL1D1, RSRC2, RTCA, RTCB, RTEL1, RTF1, RTKN, RTL3, RTL4, RTN4, RTRAF, RUNX1, RUNX1T1, RUNX2, RUNX3, RUVBL1,
RUVBL2, RXRA, RXRB, RXRG, RYBP, RYK, S100A16, S100A4, SAFB, SAFB2, SALL1, SALL2, SALL3, SALL4, SAMD4A, SAMD4B, SAMHD1, SAMSN1, SAP18, SAP30, SAP30L, SAR1A, SAR1B, SARNP, SARS1,
SARS2, SART1, SART3, SATB1, SATB2, SBDS, SBK1, SBK2, SBK3, SCAF1, SCAF11, SCAF4, SCAF8, SCAND3, SCG3, SCG5, SCLY, SCMH1, SCML1, SCML2, SCML4, SCN8A, SCRT1, SCRT2, SCX,
SCYL1, SCYL2, SCYL3, SDHA, SDHC, SDHD, SDS, SDSL, SEC14L2, SEC23IP, SEC61B, SEC63, SECISBP2, SECISBP2L, SELENOH, SEPHS1, SEPHS2, SEPSECS, SEPTIN1, SEPTIN10, SEPTIN11, SEPTIN12, SEPTIN14, SEPTIN2, SEPTIN3,
SEPTIN4, SEPTIN5, SEPTIN6, SEPTIN7, SEPTIN8, SEPTIN9, SERBP1, SERPINA3, SERPINH1, SET, SETBP1, SETD1A, SETD1B, SETDB1, SETDB2, SETMAR, SETX, SF1, SF3A1, SF3A2, SF3A3, SF3B1, SF3B2, SF3B3, SF3B4,
SF3B6, SFPQ, SFSWAP, SGK1, SGK2, SGPL1, SHMT1, SHMT2, SHOX, SHOX2, SHPK, SHPRH, SIK2, SIK3, SIM1, SIM2, SIN3A, SIRT1, SIRT2, SIRT3, SIRT4, SIRT5, SIRT6, SIRT7, SIX1,
SIX2, SIX3, SIX4, SIX5, SIX6, SKIC2, SKIL, SLBP, SLC16A3, SLC19A1, SLC22A4, SLC22A5, SLC25A11, SLC25A5, SLC27A1, SLC27A2, SLC27A3, SLC27A4, SLC27A5, SLC27A6, SLC28A1, SLC28A2, SLC28A3, SLC2A4RG, SLC3A2,
SLC46A1, SLC6A4, SLFN11, SLFN12, SLFN12L, SLFN13, SLFN14, SLFN5, SLFNL1, SLIRP, SLK, SLTM, SLU7, SMAD1, SMAD2, SMAD3, SMAD4, SMAD5, SMAD6, SMAD7, SMAD9, SMARCA1, SMARCA2, SMARCA4, SMARCA5,
SMARCAD1, SMARCAL1, SMARCB1, SMARCC1, SMARCC2, SMARCD2, SMARCE1, SMC1A, SMC1B, SMC2, SMC3, SMC4, SMC5, SMC6, SMCHD1, SMG1, SMG6, SMNDC1, SMUG1, SMYD1, SMYD3, SNAI1, SNAI2, SNAI3, SNAPC1,
SNAPC3, SNAPC4, SNCA, SND1, SNIP1, SNRK, SNRNP200, SNRNP27, SNRNP35, SNRNP40, SNRNP70, SNRPA, SNRPA1, SNRPB, SNRPB2, SNRPC, SNRPD1, SNRPD2, SNRPD3, SNRPE, SNRPF, SNRPG, SNRPN, SNTB2, SNU13,
SNUPN, SNW1, SOD2, SOHLH1, SON, SORBS2, SORD, SOS1, SOS2, SOX1, SOX10, SOX11, SOX12, SOX13, SOX14, SOX15, SOX17, SOX18, SOX2, SOX21, SOX3, SOX30, SOX4, SOX5, SOX6,
SOX7, SOX8, SOX9, SP1, SP100, SP110, SP140, SP140L, SP2, SP3, SP4, SP5, SP6, SP7, SP8, SP9, SPAG1, SPAG7, SPAST, SPATA24, SPATS2, SPATS2L, SPDEF, SPEG, SPEN,
SPG7, SPHK1, SPHK2, SPI1, SPIB, SPIC, SPO11, SPOUT1, SPR, SPRN, SPRTN, SPTBN1, SPTLC1, SPTLC2, SPTLC3, SPZ1, SQLE, SRBD1, SRC, SRCAP, SREBF1, SREBF2, SREK1, SREK1IP1, SRF,
SRFBP1, SRL, SRMS, SRP14, SRP19, SRP54, SRP68, SRP72, SRP9, SRPK1, SRPK2, SRPK3, SRPRA, SRPRB, SRR, SRRM1, SRRM2, SRRM4, SRRT, SRSF1, SRSF10, SRSF11, SRSF12, SRSF2, SRSF3,
SRSF4, SRSF5, SRSF6, SRSF7, SRSF8, SRSF9, SRXN1, SRY, SSB, SSBP1, SSBP2, SSBP3, SSBP4, SSH1, SSH2, SSH3, SSRP1, SSX1, SSX3, SSX5, SSX7, ST13, ST18, STARD9, STAT1,
STAT2, STAT3, STAT4, STAT5A, STAT5B, STAT6, STAU1, STAU2, STC2, STING1, STIP1, STK10, STK11, STK16, STK17A, STK17B, STK24, STK25, STK26, STK3, STK31, STK32A, STK32B, STK32C, STK33,
STK35, STK36, STK38, STK38L, STK39, STK4, STK40, STKLD1, STN1, STOX1, STRA13, STRADA, STRADB, STRAP, STRBP, STXBP1, STYK1, SUB1, SUCLA2, SUCLG1, SUCLG2, SUGP1, SUGP2, SUMO1, SUMO2,
SUOX, SUPT16H, SUPT3H, SUPT5H, SUPT6H, SUPV3L1, SURF6, SUV39H1, SUV39H2, SUZ12, SWAP70, SWSAP1, SYCP1, SYCP2, SYCP3, SYF2, SYK, SYN1, SYN2, SYN3, SYNCRIP, SYNE1, SYNJ1, SYNJ2, TADA2A,
TADA2B, TAF1, TAF11, TAF12, TAF13, TAF15, TAF1A, TAF1B, TAF1C, TAF1D, TAF1L, TAF2, TAF4, TAF4B, TAF5, TAF6, TAF6L, TAF7, TAF7L, TAF9, TAL1, TAL2, TAOK1, TAOK2, TAOK3,
TAP1, TAP2, TARBP1, TARBP2, TARDBP, TARS1, TARS2, TARS3, TASOR, TAT, TBCA, TBCK, TBK1, TBL1X, TBL1XR1, TBL2, TBL3, TBP, TBPL1, TBPL2, TBR1, TBX1, TBX10, TBX15, TBX18,
TBX19, TBX2, TBX20, TBX21, TBX22, TBX3, TBX4, TBX5, TBX6, TBXAS1, TBXT, TCEA1, TCEA2, TCEA3, TCEANC, TCEANC2, TCERG1, TCF12, TCF15, TCF20, TCF21, TCF24, TCF25, TCF3, TCF4,
TCF7, TCF7L1, TCF7L2, TCFL5, TCN1, TCN2, TCOF1, TCP1, TDG, TDO2, TDP1, TDP2, TDRD10, TDRD12, TDRD3, TDRD7, TDRD9, TDRKH, TEAD1, TEAD2, TEAD3, TEAD4, TEC, TEF, TEFM,
TEK, TEN1, TENT2, TENT4A, TENT4B, TENT5A, TEP1, TERB1, TERF1, TERF2, TERF2IP, TERT, TES, TESK1, TESK2, TET1, TET2, TET3, TEX14, TFAM, TFAP2A, TFAP2B, TFAP2C, TFAP2D, TFAP2E,
TFAP4, TFB1M, TFB2M, TFCP2, TFCP2L1, TFDP1, TFDP2, TFDP3, TFE3, TFEB, TFEC, TFIP11, TFPT, TFRC, TGFBR1, TGFBR2, TGIF1, TGIF2LX, TGIF2LY, TGM2, TH, THAP1, THAP10, THAP11, THAP12,
THAP2, THAP3, THAP4, THAP5, THAP6, THAP7, THAP8, THAP9, THG1L, THNSL1, THNSL2, THOC1, THOC2, THOC3, THOC5, THOC6, THOC7, THRA, THRAP3, THRB, THUMPD1, THUMPD2, THUMPD3, TIA1, TIAL1,
TIE1, TIGD1, TIGD2, TIGD3, TIGD4, TIGD5, TIGD6, TIGD7, TIMM44, TIMM50, TINAG, TINF2, TIPARP, TK1, TK2, TKFC, TLK1, TLK2, TLR3, TLR7, TLR8, TLR9, TLX1, TLX2, TLX3,
TMEM18, TMEM250, TMEM63A, TMEM63B, TMF1, TMPO, TMSB4X, TNF, TNFAIP3, TNIK, TNK1, TNK2, TNP1, TNP2, TNPO1, TNRC18, TNRC6A, TNRC6B, TNRC6C, TNS1, TOE1, TOP1, TOP1MT, TOP2A, TOP2B,
TOP3A, TOP3B, TOPBP1, TOPORS, TOR1A, TOR1B, TOR2A, TOR3A, TOR4A, TOX, TOX2, TOX3, TOX4, TP53, TP53BP1, TP53I3, TP53RK, TP63, TP73, TPD52L2, TPK1, TPO, TPR, TPRX1, TPT1,
TPX2, TRA2A, TRA2B, TRAF4, TRANK1, TRAP1, TRDMT1, TRERF1, TREX1, TREX2, TRIB1, TRIB2, TRIB3, TRIM16, TRIM21, TRIM23, TRIM24, TRIM25, TRIM26, TRIM27, TRIM28, TRIM32, TRIM33, TRIM56, TRIM71,
TRIO, TRIP13, TRIP6, TRIT1, TRMT1, TRMT10A, TRMT10C, TRMT11, TRMT1L, TRMT2A, TRMT6, TRMU, TRNAU1AP, TRNP1, TRNT1, TRPM4, TRPM6, TRPM7, TRPS1, TRPV1, TRPV4, TRUB1, TRUB2, TSEN2, TSEN34,
TSFM, TSG101, TSHZ1, TSHZ2, TSHZ3, TSLIG3A, TSLIG3B, TSN, TSNAX, TSPYL2, TSR1, TSSK1B, TSSK2, TSSK3, TSSK4, TSSK6, TST, TTBK1, TTBK2, TTC14, TTC5, TTC9B, TTF1, TTF2, TTK,
TTL, TTN, TTPA, TUBA1A, TUBA1B, TUBA1C, TUBA3E, TUBA4A, TUBAL3, TUBB, TUBB1, TUBB2A, TUBB2B, TUBB3, TUBB4A, TUBB4B, TUBB6, TUBB8, TUBD1, TUBE1, TUBG1, TUBG2, TUFM, TUT1, TUT4,
TUT7, TWF1, TWF2, TWIST1, TWIST2, TWNK, TXK, TXN, TXNRD1, TXNRD2, TXNRD3, TYK2, TYMS, TYRO3, TYW1, TYW1B, TYW5, U2AF1L4, U2AF2, U2SURP, UBA1, UBA2, UBA3, UBA5, UBA6,
UBA7, UBAP2, UBAP2L, UBC, UBE2A, UBE2B, UBE2C, UBE2D1, UBE2D2, UBE2D3, UBE2D4, UBE2E1, UBE2E2, UBE2E3, UBE2F, UBE2G1, UBE2G2, UBE2H, UBE2I, UBE2J1, UBE2J2, UBE2K, UBE2L3, UBE2M, UBE2N,
UBE2O, UBE2Q1, UBE2Q2, UBE2QL1, UBE2R2, UBE2S, UBE2T, UBE2U, UBE2W, UBE2Z, UBFD1, UBN1, UBN2, UBP1, UBR5, UBTF, UBTFL1, UCHL5, UCK1, UCK2, UCKL1, UGDH, UGP2, UHMK1, UHRF1,
UHRF2, ULK1, ULK2, ULK3, ULK4, UNC50, UNCX, UNK, UPF1, UPF2, UPF3A, UPF3B, URB1, URGCP, USF1, USF2, USO1, USP10, USP3, USP36, USP6, UTP11, UTP14A, UTP15, UTP18,
UTP20, UTP23, UTP25, UTP3, UTP4, UTP6, UXS1, VARS1, VARS2, VAX1, VAX2, VCP, VDAC2, VDAC3, VDR, VENTX, VEZF1, VIM, VIRMA, VPS11, VPS4A, VPS4B, VPS72, VRK1, VRK2,
VRK3, VRTN, VSX1, VSX2, VWA8, WARS1, WARS2, WBP11, WBP2, WBP4, WDHD1, WDR3, WDR33, WDR36, WDR43, WDR46, WDR6, WDR75, WEE1, WEE2, WHR1, WNK1, WNK2, WNK3, WNK4,
WNT1, WNT11, WNT5A, WRAP53, WRN, WRNIP1, WT1, XBP1, XDH, XIRP1, XPA, XPC, XPO1, XPO5, XPOT, XRCC1, XRCC2, XRCC3, XRCC4, XRCC5, XRCC6, XRN1, XRN2, XYLB, YAP1,
YARS1, YARS2, YBX1, YBX2, YBX3, YEATS4, YES1, YLPM1, YME1L1, YRDC, YTHDC1, YTHDC2, YTHDF1, YTHDF2, YTHDF3, YWHAE, YWHAG, YWHAZ, YY1, YY2, ZAP70, ZBED1, ZBED11, ZBED2, ZBED3,
ZBED4, ZBED5, ZBED6, ZBED8, ZBED8L, ZBP1, ZBTB1, ZBTB10, ZBTB11, ZBTB12, ZBTB14, ZBTB16, ZBTB17, ZBTB18, ZBTB2, ZBTB20, ZBTB21, ZBTB22, ZBTB24, ZBTB25, ZBTB26, ZBTB3, ZBTB32, ZBTB33, ZBTB34,
ZBTB35, ZBTB37, ZBTB38, ZBTB39, ZBTB4, ZBTB40, ZBTB41, ZBTB42, ZBTB43, ZBTB44, ZBTB45, ZBTB46, ZBTB47, ZBTB48, ZBTB49, ZBTB5, ZBTB6, ZBTB7A, ZBTB7B, ZBTB7C, ZBTB8A, ZBTB8B, ZBTB9, ZC3H10, ZC3H11A,
ZC3H13, ZC3H14, ZC3H15, ZC3H18, ZC3H4, ZC3H7A, ZC3H7B, ZC3H8, ZC3HAV1, ZCCHC10, ZCCHC12, ZCCHC13, ZCCHC14, ZCCHC17, ZCCHC18, ZCCHC2, ZCCHC24, ZCCHC3, ZCCHC4, ZCCHC7, ZCCHC8, ZCCHC9, ZCRB1, ZDBF2, ZDHHC1,
ZEB1, ZEB2, ZFAND3, ZFAND5, ZFAND6, ZFAT, ZFC3H1, ZFHX2, ZFHX3, ZFHX4, ZFP1, ZFP14, ZFP2, ZFP28, ZFP3, ZFP30, ZFP36, ZFP36L1, ZFP36L2, ZFP37, ZFP41, ZFP42, ZFP57, ZFP62, ZFP64,
ZFP69, ZFP69B, ZFP82, ZFP90, ZFP91, ZFP92, ZFPL1, ZFPM1, ZFPM2, ZFR, ZFR2, ZFX, ZFY, ZGLP1, ZGPAT, ZHX1, ZHX2, ZHX3, ZIC1, ZIC2, ZIC3, ZIC4, ZIC5, ZIK1, ZIM2,
ZIM3, ZKSCAN1, ZKSCAN2, ZKSCAN3, ZKSCAN4, ZKSCAN5, ZKSCAN7, ZKSCAN8, ZMAT1, ZMAT2, ZMAT3, ZMAT4, ZMYM1, ZMYM3, ZMYM4, ZMYM6, ZMYND11, ZNF10, ZNF100, ZNF101, ZNF106, ZNF107, ZNF112, ZNF114, ZNF117,
ZNF12, ZNF121, ZNF124, ZNF132, ZNF133, ZNF134, ZNF135, ZNF136, ZNF138, ZNF14, ZNF140, ZNF141, ZNF142, ZNF143, ZNF146, ZNF148, ZNF154, ZNF155, ZNF157, ZNF16, ZNF160, ZNF165, ZNF169, ZNF17, ZNF174,
ZNF175, ZNF18, ZNF180, ZNF181, ZNF182, ZNF184, ZNF189, ZNF19, ZNF195, ZNF197, ZNF2, ZNF20, ZNF200, ZNF202, ZNF205, ZNF207, ZNF208, ZNF211, ZNF212, ZNF213, ZNF214, ZNF215, ZNF217, ZNF219, ZNF22,
ZNF221, ZNF222, ZNF223, ZNF224, ZNF225, ZNF226, ZNF227, ZNF229, ZNF23, ZNF230, ZNF232, ZNF233, ZNF234, ZNF235, ZNF236, ZNF239, ZNF24, ZNF248, ZNF25, ZNF250, ZNF251, ZNF253, ZNF254, ZNF256, ZNF257,
ZNF26, ZNF260, ZNF263, ZNF264, ZNF266, ZNF267, ZNF268, ZNF273, ZNF274, ZNF275, ZNF276, ZNF277, ZNF28, ZNF280A, ZNF280B, ZNF280C, ZNF280D, ZNF281, ZNF282, ZNF283, ZNF284, ZNF285, ZNF286A, ZNF286B, ZNF287,
ZNF292, ZNF296, ZNF3, ZNF30, ZNF300, ZNF302, ZNF304, ZNF311, ZNF316, ZNF317, ZNF318, ZNF319, ZNF32, ZNF320, ZNF322, ZNF324, ZNF324B, ZNF326, ZNF329, ZNF331, ZNF333, ZNF334, ZNF335, ZNF337, ZNF33A,
ZNF33B, ZNF34, ZNF341, ZNF343, ZNF345, ZNF346, ZNF347, ZNF35, ZNF350, ZNF354A, ZNF354B, ZNF354C, ZNF358, ZNF362, ZNF366, ZNF367, ZNF37A, ZNF382, ZNF383, ZNF384, ZNF385A, ZNF385B, ZNF385D, ZNF391, ZNF394,
ZNF395, ZNF396, ZNF397, ZNF398, ZNF404, ZNF407, ZNF408, ZNF41, ZNF410, ZNF414, ZNF415, ZNF416, ZNF417, ZNF418, ZNF419, ZNF420, ZNF423, ZNF425, ZNF426, ZNF429, ZNF43, ZNF430, ZNF431, ZNF432, ZNF433,
ZNF436, ZNF438, ZNF439, ZNF44, ZNF440, ZNF441, ZNF442, ZNF443, ZNF444, ZNF445, ZNF446, ZNF449, ZNF45, ZNF451, ZNF454, ZNF460, ZNF461, ZNF462, ZNF467, ZNF468, ZNF469, ZNF470, ZNF471, ZNF473, ZNF479,
ZNF48, ZNF480, ZNF483, ZNF484, ZNF485, ZNF486, ZNF488, ZNF490, ZNF491, ZNF492, ZNF493, ZNF496, ZNF497, ZNF500, ZNF501, ZNF502, ZNF503, ZNF506, ZNF507, ZNF510, ZNF511, ZNF512, ZNF512B, ZNF513, ZNF514,
ZNF516, ZNF517, ZNF518A, ZNF518B, ZNF519, ZNF521, ZNF524, ZNF526, ZNF527, ZNF528, ZNF529, ZNF530, ZNF532, ZNF534, ZNF536, ZNF540, ZNF541, ZNF543, ZNF544, ZNF546, ZNF547, ZNF548, ZNF549, ZNF550, ZNF551,
ZNF552, ZNF554, ZNF555, ZNF556, ZNF557, ZNF558, ZNF559, ZNF560, ZNF561, ZNF562, ZNF563, ZNF564, ZNF565, ZNF566, ZNF567, ZNF568, ZNF569, ZNF57, ZNF570, ZNF571, ZNF572, ZNF573, ZNF574, ZNF575, ZNF576,
ZNF577, ZNF578, ZNF579, ZNF580, ZNF581, ZNF582, ZNF583, ZNF584, ZNF585A, ZNF585B, ZNF586, ZNF587, ZNF587B, ZNF589, ZNF592, ZNF593, ZNF594, ZNF596, ZNF597, ZNF598, ZNF599, ZNF600, ZNF605, ZNF606, ZNF607,
ZNF610, ZNF611, ZNF613, ZNF614, ZNF615, ZNF616, ZNF618, ZNF619, ZNF620, ZNF621, ZNF622, ZNF623, ZNF624, ZNF625, ZNF626, ZNF627, ZNF628, ZNF629, ZNF630, ZNF638, ZNF639, ZNF641, ZNF644, ZNF646, ZNF648,
ZNF649, ZNF652, ZNF653, ZNF654, ZNF655, ZNF658, ZNF660, ZNF662, ZNF664, ZNF665, ZNF667, ZNF668, ZNF669, ZNF670, ZNF671, ZNF672, ZNF674, ZNF675, ZNF676, ZNF677, ZNF679, ZNF680, ZNF681, ZNF682, ZNF683,
ZNF684, ZNF687, ZNF688, ZNF689, ZNF69, ZNF691, ZNF692, ZNF695, ZNF696, ZNF697, ZNF699, ZNF7, ZNF70, ZNF700, ZNF701, ZNF703, ZNF705A, ZNF705D, ZNF705G, ZNF707, ZNF708, ZNF709, ZNF71, ZNF710, ZNF711,
ZNF713, ZNF714, ZNF716, ZNF718, ZNF721, ZNF726, ZNF727, ZNF728, ZNF729, ZNF730, ZNF732, ZNF735, ZNF736, ZNF737, ZNF74, ZNF740, ZNF746, ZNF747, ZNF749, ZNF750, ZNF75A, ZNF75D, ZNF76, ZNF761, ZNF763,
ZNF764, ZNF765, ZNF766, ZNF768, ZNF77, ZNF770, ZNF771, ZNF772, ZNF773, ZNF774, ZNF775, ZNF776, ZNF777, ZNF778, ZNF780A, ZNF780B, ZNF781, ZNF782, ZNF784, ZNF785, ZNF786, ZNF787, ZNF789, ZNF79, ZNF790,
ZNF791, ZNF792, ZNF793, ZNF799, ZNF8, ZNF80, ZNF800, ZNF805, ZNF808, ZNF81, ZNF812P, ZNF813, ZNF814, ZNF816, ZNF821, ZNF823, ZNF827, ZNF829, ZNF83, ZNF831, ZNF835, ZNF836, ZNF837, ZNF84, ZNF841,
ZNF843, ZNF844, ZNF845, ZNF846, ZNF85, ZNF850, ZNF853, ZNF860, ZNF862, ZNF865, ZNF875, ZNF878, ZNF879, ZNF880, ZNF883, ZNF891, ZNF90, ZNF91, ZNF92, ZNF93, ZNF98, ZNF99, ZNFX1, ZNG1A, ZNG1B,
ZNG1C, ZNG1E, ZNG1F, ZRANB2, ZRANB3, ZRSR2, ZSCAN1, ZSCAN10, ZSCAN16, ZSCAN18, ZSCAN2, ZSCAN20, ZSCAN21, ZSCAN22, ZSCAN23, ZSCAN25, ZSCAN26, ZSCAN29, ZSCAN30, ZSCAN31, ZSCAN32, ZSCAN4, ZSCAN5A, ZSCAN5B, ZSCAN9,
ZW10, ZXDA, ZXDB, ZXDC, ZYX, ZZZ3
